Set: PMC8409086-JEV2-10-e12138-s003.xlsx-HEK Full lists-Unnamed 7 EPHA3
Species: Homo sapiens
Database: Enrichr library Rummagene kinases
Study: PMC8409086
Set type: gene sets mined from supplementary tables of open-access papers
Resource: https://rummagene.com/

Genes (633):
RPS23, CFL1, PSMC5, ANXA2P2, CHMP4BP1, RDX, ESD, NECTIN2, PACSIN3, RAB22A, RBBP7, LDHA, AKR7L, NAP1L1, CTNNA1, CDK4, PDCD6IP, HNRNPC, PSMA1, CAP1, COL18A1, HSP90AB1, AHNAK, P4HB, CAB39,
PPP2R1A, STRAP, M6PR, FSCN1, PSMD7, ENO1, HBA1, PSMC2, EEF1D, YES1, STX4, DARS1, SRP72, TUBA1B, RPS17, FLOT2, TXNDC17, EIF5A, HSP90B1, RPL18A, VPS26A, ADGRL2, H1-3, C3, H2AZ2,
RPS4X, MCM2, HPRT1, ARRDC1, AKAP12, RPL30, RPL14, PSME3, RPA1, RPL8, DHX15, ACTR3, ILF2, SCRIB, PARK7, EZR, LTF, GSTO1, ALDOA, BASP1, TUBB2B, ACTN4, PAFAH1B3, TMED9, AHSA1,
SUPT16H, NID1, ARL3, PRMT1, CD55, NAA50, PRKAG1, SDCBP, RPL11, HBD, RPL23, EEF1G, UBE2N, RAN, F2, EIF3M, GLA, GSTM3, PDCD6, CACNA2D1, LAMB1, ATP1B1, FN1, CLTC, HNRNPU,
NDNF, DDX1, ISOC1, GANAB, CCT3, CHMP4B, SEC22B, RAB14, HSPG2, PSMC4, MAP2K1, NCSTN, IGSF3, RPL3, PGAM4, ANXA7, TFRC, RAB5C, SRP68, WDR1, CDK1, PSMA6, RPS6, NACA, MTHFD1,
NME2P1, NUDC, XRCC5, GIPC1, ARL1, SNAP23, CHMP6, EIF3I, UBE2M, RFC4, LGALS3BP, GNA13, CSPG4, CYSTM1, RPL9, RHOA, CD47, KRT10, ANXA5, GNAO1, ABCF1, EFTUD2, HNRNPA1, CCT6A, RPS26P11,
GNAI3, RAB1B, RAB21, EIF3H, CCT5, AHCY, PA2G4, PGK1, SRI, PTGES3, VAMP3, RTCB, MFGE8, PSMA5, PITPNB, GNAI2, EIF3CL, CYRIB, PVR, DDX3X, MOB1A, FASN, DSG2, LAMA4, ITGAV,
HSP90AA1, TNC, MYH9, HNRNPD, RPL4, RAC1, ADAM10, NME1, HNRNPCL1, PRKDC, CPNE8, CTNND1, STX7, RPL21, UCHL1, KRT5, MYL12B, YKT6, RPL27A, IGF1R, IMPDH2, CXADR, EEF1A1, ATIC, HDAC2,
CAPZB, YARS1, STXBP3, STOM, SHMT1, ANXA11, ARHGDIA, SNRNP200, HSPE1, HSPA1B, ANXA2, PSMD13, SLC16A1, PSMA3, SMPDL3B, PSMB2, ATP6V1A, TMED10, EPB41, CSNK2A3, PSMC1, MDH1, RAB6C, ATP1A1, LYN,
ARPC1A, NID2, IQGAP1, GSN, NANS, EIF5AL1, PEBP1, MYL6, GLIPR2, GNA11, RFC2, RAB23, PAICS, ATP1B3, CNP, CLIC4, HSP90AB3P, ATP5F1B, PHB2, BSG, RUVBL2, KRT6A, XRCC6, KRT1, NAMPT,
BROX, ALCAM, RPL27, PACSIN2, VPS4A, PSMD14, PHB1, EIF3B, COPA, RPS15A, NHERF1, RHOG, ARL2, RPS16, LAMC1, PDIA3, RPS3A, RAP1B, TUBB, RPL22, RPL5, MPZL1, PSMB4, TCP1, FLNA,
DHX9, RPL24, CKB, MSN, HBB, ACTN1, TXN, PSMD8, PPAT, GAPDH, SNX2, MCAM, PARP1, DNAJC5, CPVL, PYGL, CD63, EPB41L3, ACTB, YWHAZ, WDR18, RAP2C, CTPS1, HNRNPM, STMN1,
KCTD12, SRM, TRIP13, UBA1, CCT2, RUVBL1, CRYZ, FBLN1, RAB6A, ACOT7, KRT6B, RAB7A, TOLLIP, PSMD11, EIF2S3, GNAQ, NUDT5, DYNC1LI1, SLC2A1, UBE2L5, ARF3, HSPA8, TPI1, EIF2S3B, KPNB1,
H2AJ, RCC2, YBX1, EEF1A1P5, EHD1, SNRPD1, BUB3, PRDX6, NAPA, CPNE1, YWHAQ, F5, HSPA5, OTUB1, H2BC5, LLGL1, VDAC2, GNAS, ERLIN2, PSMA7, RPLP0, UBE2K, IGSF8, PABPC1, CANX,
RPL12, FDPS, PRPF19, LDHB, RPS5, RPL7, HNRNPCL4, CLU, TSG101, SAR1B, PAFAH1B1, RAP1BL, NRP1, CSNK2A1, GPC4, CPNE3, RPS13, RAB11B, MYL12A, LAMTOR1, SET, NRAS, UBE2L3, EHD4, CLIC1,
HBA2, NUCLEOLIN, RRAS2, RPSA, DNAJA1, RPS20, EIF3F, NAA10, RAB4A, UCHL3, KRT6C, ANXA6, MACROH2A1, VCL, VTA1, CPD, PTPRF, VCAN, GNB1, PSMB1, PTK7, RAB2A, KRT2, PPIB, KRT9,
BZW1, MBLAC2, MAT2A, CD9, PSMC6, KPNA2, PSMB5, OLA1, IGF2BP1, LAMA1, PLS3, SDK2, ETF1, UBE2NL, PMVK, TPM3, ITIH2, GPI, RAB35, AP1M1, KIF5B, ABI1, RHEB, AIMP1, ACAT2,
DDX39B, HNRNPA1L3, FLOT1, CCT8, PTP4A1, EEF2, LAMP1, AKR1B1, NME1-NME2, SLC3A2, DDX17, RANBP1, HNRNPA1L2, ACLY, VDAC1, KRT14, H3-3A, PHGDH, EIF3E, CBR1, PRPS1, PPA1, SETSIP, PDCD10, CACYBP,
GALK1, STIP1, PRDX2, PGD, RPS18, SLC38A1, AKR7A2, RPS3, EFNB1, HEBP1, PYCR3, RPL35A, PPP2R2A, GNB2, RAB13, TUBB4B, LAMA5, RPLP2, PNP, MARCKS, RALY, PSMB6, PRDX1, CD276, KIF23,
KRT16, CCT7, ARPC2, HSP90B2P, EPB41L2, PGLS, SHISA2, RPS8, ANXA4, EIF3C, IST1, SLC1A5, HSPA9, MYH10, VARS1, TSPAN9, YWHAH, LRRC57, CDC42, CALM1, RPL18, RPS26, SNX3, RPS14, YWHAB,
TOP2A, CSNK2A2, RAC3, PCNA, CD2AP, PLXNB2, TALDO1, JUP, RPS7, PABPC3, EEF1E1, ABCE1, RANGAP1, HSPD1, RPL7A, ATP5F1A, ATP6AP2, VCP, PSMA4, PPIA, PKM, IRS4, FKBP4, RAB10, HSPA4,
ITGA5, RPS2, EIF4A3, UMPS, ARF5, BAG6, A2M, NONO, F11R, EIF4A1, YWHAE, ACSL4, RP2, PTGFRN, ITGA1, SERPINC1, HNRNPK, CAPZA1, NPEPPS, RPL17, BPNT1, ARPC4, APRT, YWHAG, RARS1,
RAB6D, RAB1C, LIN7C, RALA, LRATD2, SLC29A1, TAGLN2, SNAP29, SRC, RPS25, ITGB1, ARF4, NCAM1, NME2, GART, ARF6, CEP55, RPS11, PCBP2, RACK1, GDI2, CHMP1A, SYNGR2, MOV10, EIF2S1,
DSTN, NDRG1, ABHD14B, ACTR2, H3-5, PFN1, EEF1B2, ANXA1, SNRPD3, ALDOC, RPLP0P6, CD81, AKR7A3, HNRNPCL2, COPS8, RPSA2, PRKACA, VAT1, GOLGA7, RAB18, CHMP2B, ILF3, DLG3, IDH1, CDK5,
SLC39A14, UBB, PPP2CA, VIM, PSMC3, CALR, HSPH1, NOTCH2, DUSP3, SLC39A10, ALB, TOP1, EPRS1, AHSG, MYO1B, RPL10A, GSTP1, IPO7, ITGA2, PGAM1, CCT4, HSP90AA4P, RPL13, VPS25, ITGA6,
DRG1, KRAS, GNAI1, EDIL3, LNPEP, PRKAR2A, PPP1CA, RALB
